serum response element binding
Gallus gallus, Gene Ontology annotations

Binding to a serum response element (SRE), a short sequence with dyad symmetry found in the promoters of some of the cellular immediate-early genes, regulated by serum.

Identifier: GO:0010736
Parent terms: is a RNA polymerase II cis-regulatory region sequence-specific DNA binding
Aspect: molecular function
Evidence codes: IBA biological aspect of ancestor; IEA electronic annotation; ISS sequence or structural similarity

Genes annotated directly (1):
- SRF (serum response factor): enables, IEA; ISS; IBA
